Organism: Mus musculus
Source: miEAA, miRTarBase mature

microRNAs (6):
- mmu-miR-124-3p
- mmu-miR-133a-3p
- mmu-miR-1a-3p
- mmu-miR-301b-3p
- mmu-miR-330-5p
- mmu-miR-340-5p

microRNA set: Cdc42
